Organism: Homo sapiens
Source: Rat Genome Database disease ontology annotations
Evidence codes: IAGP association of genotype and phenotype

Genes annotated directly (1):
- MYL9 (myosin light chain 9): IAGP from OMIM

Disease: Megacystis-Microcolon-Intestinal Hypoperistalsis Syndrome 4
A severe early-onset disorder characterized by impaired smooth muscle contractility in the bladder and intestines. Caused by compound heterozygous mutation in the MYL9 gene on chromosome 20q11. (OMIM)
Identifier: DOID:9006417
Synonyms: MMIHS4
Parent terms: is a megacystis-microcolon-intestinal hypoperistalsis syndrome
